Organism: Homo sapiens
Source: Enrichr library PFOCR Pathways 2023
Set type: genes read from a pathway figure of a published paper
Resource: https://pfocr.wikipathways.org/

Genes (12):
C1R, C1RA, C1RB, C1S, C1S1, C1S2, C2, C3, C4A, C4B, C5, TCN1

Set: PMC5513767 F1
Study: PMC5513767
